Organism: Schizosaccharomyces pombe
Source: PomBase single-locus phenotype annotations

Genes whose perturbation gives this phenotype (2):
- rhb1 (Rheb GTPase Rhb1): rhb1-V17A (amino_acid_mutation, Not assayed or wild type, microscopy) PMID:23813957
- tsc2 (Rheb GAP, tuberin Tsc2): tsc2delta (deletion, microscopy) PMID:23813957

Phenotype: FYPO:0010005
Identifier: FYPO:0010005
